Organism: Homo sapiens
Source: Enrichr library Rummagene signatures
Set type: gene sets mined from supplementary tables of open-access papers
Resource: https://rummagene.com/

Labelled down (18):
- ATP1A2 (ATPase Na+/K+ transporting subunit alpha 2)
- ID1 (inhibitor of DNA binding 1)
- HAPLN1 (hyaluronan and proteoglycan link protein 1)
- PSME3 (proteasome activator subunit 3)
- APOB (apolipoprotein B)
- GJA1 (gap junction protein alpha 1)
- PDE3A (phosphodiesterase 3A)
- SDC1 (syndecan 1)
- COL28A1 (collagen type XXVIII alpha 1 chain)
- NGFR (nerve growth factor receptor)
- COL1A2 (collagen type I alpha 2 chain)
- ITGA9 (integrin subunit alpha 9)
- RBP4 (retinol binding protein 4)
- LAMTOR5 (late endosomal/lysosomal adaptor, MAPK and MTOR activator 5)
- BCKDHB (branched chain keto acid dehydrogenase E1 subunit beta)
- S1PR1 (sphingosine-1-phosphate receptor 1)
- ACAT2 (acetyl-CoA acetyltransferase 2)
- CXCL12 (C-X-C motif chemokine ligand 12)

Set: PMC9538974-JCB 202111137 TableS3.xlsx-AD16 EX527 Down Genes GO BP-Unnamed 52
Study: PMC9538974
